condensed nuclear chromosome
Candida tropicalis MYA-3404, Gene Ontology annotations

A highly compacted molecule of DNA and associated proteins resulting in a cytologically distinct nuclear chromosome.

Identifier: GO:0000794
Parent terms: is a nuclear chromosome; is a condensed chromosome
Child terms with annotated genes: checkpoint clamp complex (2)
Aspect: cellular component
Evidence codes: IEA electronic annotation

Genes annotated directly (1):
- DLH1 (recombinase): located in, IEA

Further genes annotated to more specific terms (2):
DDC1, MEC3
